Organism: Homo sapiens
Source: miEAA, NPInter mature

microRNAs (47):
- hsa-miR-376c-3p
- hsa-miR-520c-3p
- hsa-miR-520g-3p
- hsa-miR-106b-3p
- hsa-miR-373-3p
- hsa-miR-4270
- hsa-miR-3154
- hsa-miR-548t-5p
- hsa-miR-636
- hsa-miR-1271-5p
- hsa-miR-221-3p
- hsa-miR-302e
- hsa-miR-525-3p
- hsa-miR-646
- hsa-miR-20b-3p
- hsa-miR-885-3p
- hsa-miR-1266-5p
- hsa-miR-17-3p
- hsa-miR-653-5p
- hsa-miR-96-3p
- hsa-miR-1301-3p
- hsa-miR-106a-3p
- hsa-miR-20a-3p
- hsa-miR-520d-3p
- hsa-miR-302c-3p
- hsa-miR-519a-3p
- hsa-miR-302a-3p
- hsa-miR-526b-3p
- hsa-miR-520h
- hsa-miR-302b-3p
- hsa-miR-485-3p
- hsa-miR-519d-3p
- hsa-miR-380-3p
- hsa-miR-198
- hsa-miR-3127-5p
- hsa-miR-520a-3p
- hsa-miR-182-3p
- hsa-miR-93-3p
- hsa-miR-520f-3p
- hsa-miR-519c-3p
- hsa-miR-372-3p
- hsa-miR-520e-3p
- hsa-miR-520b-3p
- hsa-miR-519b-3p
- hsa-miR-1256
- hsa-miR-302d-3p
- hsa-miR-205-3p

microRNA set: CROT
